GO term: endoplasmic reticulum-vacuole membrane contact site
Species: Saccharomyces cerevisiae S288C
Database: Gene Ontology annotations
Description: A zone of apposition between endoplasmic-reticulum and lytic vacuole membranes, structured by bridging complexes.
Identifier: GO:0098853
Synonyms: ER-vacuole membrane contact site
Parent terms: is a organelle membrane contact site
Aspect: cellular component
Evidence codes: IDA direct assay

Genes annotated directly (3):
- MDM1 (Mdm1p): is active in, IDA PMID:26283797
- NVJ3 (Nvj3p): is active in, IDA PMID:26283797
- PEX30 (peroxisome biogenesis protein): is active in, IDA PMID:40407417
